microRNA set: TPD52L1
Species: Homo sapiens
Database: miEAA, miRTarBase mature

microRNAs (14):
hsa-miR-8069, hsa-miR-548p, hsa-miR-3173-3p, hsa-miR-5589-3p, hsa-miR-6891-5p, hsa-miR-200b-3p, hsa-miR-335-5p, hsa-miR-8066, hsa-miR-4695-5p, hsa-miR-4724-5p, hsa-miR-429, hsa-miR-203a-3p, hsa-miR-200c-3p, hsa-miR-6513-3p
